Bradyrhizobium sp. BTAi1: curated Gene Ontology annotations
Source: UniProt-GOA
Evidence codes: ISS sequence or structural similarity

L-tryptophan 2,3-dioxygenase activity (molecular function, GO:0004833)
- kynA (Tryptophan 2,3-dioxygenase): enables, ISS

glycerol kinase activity (molecular function, GO:0004370)
- glpK (Glycerol kinase): enables, ISS

heme binding (molecular function, GO:0020037)
- kynA: enables, ISS

L-tryptophan catabolic process (biological process, GO:0006569)
- kynA: involved in, ISS

glycerol metabolic process (biological process, GO:0006071)
- glpK: involved in, ISS
